microRNA set: Tmem30a
Species: Mus musculus
Database: miEAA, miRTarBase mature

microRNAs (3):
mmu-miR-19b-3p, mmu-miR-26a-5p, mmu-miR-425-5p
